Organism: Homo sapiens
Source: Harmonizome dataset HMDB Metabolites of Enzymes
Set type: metabolite
Association: protein-metabolite associations by manual literature curation
Measurement: association by literature curation

Genes (39):
- B3GALT5 (beta-1,3-galactosyltransferase 5)
- B3GNT5 (UDP-GlcNAc:betaGal beta-1,3-N-acetylglucosaminyltransferase 5)
- CD1A (CD1a molecule)
- CD1B (CD1b molecule)
- CD1C (CD1c molecule)
- CD1D (CD1d molecule)
- CD1E (CD1e molecule)
- CPTP (ceramide-1-phosphate transfer protein)
- GBA2 (glucosylceramidase beta 2)
- GBGT1 (globoside alpha-1,3-N-acetylgalactosaminyltransferase 1 (FORS blood group))
- GLTP (glycolipid transfer protein)
- GLTPD2 (glycolipid transfer protein domain containing 2)
- GM2A (ganglioside GM2 activator)
- GPAA1 (glycosylphosphatidylinositol anchor attachment 1)
- LBP (lipopolysaccharide binding protein)
- NPC2 (NPC intracellular cholesterol transporter 2)
- PIGA (phosphatidylinositol glycan anchor biosynthesis class A)
- PIGB (phosphatidylinositol glycan anchor biosynthesis class B)
- PIGC (phosphatidylinositol glycan anchor biosynthesis class C)
- PIGF (phosphatidylinositol glycan anchor biosynthesis class F)
- PIGG (phosphatidylinositol glycan anchor biosynthesis class G (EMM blood group))
- PIGH (phosphatidylinositol glycan anchor biosynthesis class H)
- PIGK (phosphatidylinositol glycan anchor biosynthesis class K)
- PIGL (phosphatidylinositol glycan anchor biosynthesis class L)
- PIGM (phosphatidylinositol glycan anchor biosynthesis class M)
- PIGN (phosphatidylinositol glycan anchor biosynthesis class N)
- PIGO (phosphatidylinositol glycan anchor biosynthesis class O)
- PIGP (phosphatidylinositol glycan anchor biosynthesis class P)
- PIGQ (phosphatidylinositol glycan anchor biosynthesis class Q)
- PIGS (phosphatidylinositol glycan anchor biosynthesis class S)
- PIGT (phosphatidylinositol glycan anchor biosynthesis class T)
- PIGU (phosphatidylinositol glycan anchor biosynthesis class U)
- PIGV (phosphatidylinositol glycan anchor biosynthesis class V)
- PIGW (phosphatidylinositol glycan anchor biosynthesis class W)
- PIGX (phosphatidylinositol glycan anchor biosynthesis class X)
- PIGY (phosphatidylinositol glycan anchor biosynthesis class Y)
- PIGZ (phosphatidylinositol glycan anchor biosynthesis class Z (Gwada blood group))
- PLEKHA8 (pleckstrin homology domain containing A8)
- PLEKHA8P1 (pleckstrin homology domain containing A8 pseudogene 1)

Set: Ganglioside GT3 (d18:0/18:1(11Z))
Link: http://www.hmdb.ca/metabolites/HMDB12056
